Organism: Homo sapiens
Source: miEAA, NPInter mature

microRNAs (1):
hsa-miR-183-3p

microRNA set: UCHL3
